Transcription factor: BACH1 (BTB domain and CNC homolog 1)
Species: Homo sapiens
Database: ChEA3, ReMap ChIP-seq library
Content: genes near the strongest ChIP-seq peaks of the factor, merged over experiments

Putative targets (1453):
MIR5188, UBC, DLGAP1-AS2, RNU6-927P, MT-TH, MT-TS2, MT-ND4, MT-TL2, MT-ND5, MT-ND4L, MT-TR, MT-ND3, MT-TG, MT-CO3, MT-ATP6, MT-ATP8, MT-TK, MT-CO2, MT-TD, MT-TS1, MT-ND6, MT-TE, MT-CYB, YWHAG, MT-CO1,
MT-TY, MT-TC, MT-TN, MT-TA, MT-TW, MT-ND2, MT-TM, MT-TQ, MT-TI, MT-TT, MT-TP, MT-ND1, MT-TL1, HMOX1, MT-RNR2, MT-TV, MT-RNR1, MT-TF, DLGAP1-AS1, CIRBP, MIDN, WDR81, MIR22HG, TRIB3, MIR22,
MALAT1, MNT, TLCD2, CIRBP-AS1, MAFG, MILIP, ATP5F1D, KDM6B, SIRT7, ZP3, FAM174C, ACTG1, NQO2, LINC01011, CBARP, MDC1, NUMBL, SLC2A1, SLC2A1-DT, TUBB, HMGA1, FTL, TMEM88, MIR6835, MIR200CHG,
PYCR1, JUNB, MIR200C, MIR141, MGAT4B, MIR5684, SQSTM1, PGD, CYB5D1, CDT1, SCARB1, NEAT1, PCYT2, FSCN2, CYREN, RAB35, RTN4, MYADML2, SLC26A1, VTRNA1-2, RHOF, IDUA, DGKQ, TRMT112, PRDX5,
LINC01089, SCARNA12, GAPDH, PIEZO1, SETD1B, SDF2L1, PRDX2, TLCD1, PSAP, CCDC116, VTRNA1-1, MCM5, YDJC, ESRRA, ACTB, LINC01971, BFSP1, VTRNA1-3, MIR4710, NEK8, APRT, DSTN, NPB, BAX, PTPN6,
TOR4A, MKLN1, LINC-PINT, ENO1-AS1, NRSN2-AS1, ENO1, PHB2, CMBL, RHEB, BLVRB, EMG1, HSP90AB1, SMIM29, MDC1-AS1, IRF2BP2, SPTBN4, SERTAD3, NRARP, GDF15, SSBP4, UAP1L1, ZBTB7B, SNORD4B, ZMYND8, CATSPERZ,
SNORD42A, RNU7-1, MIR4492, MIR1229, RNASEH2A, MIR3189, MIR301B, NRSN2, UBE2O, SNORD4A, SAPCD2, AANAT, C12orf57, POLR3H, LRRC25, MIR130B, RNU6-195P, TRAF4, RNU6-384P, ALYREF, MAN1B1-DT, LINC00572, MAN1B1, DENND4A, RN7SKP69,
HM13-AS1, RNU6-304P, ANAPC11, CCDC88B, FLOT1, RBCK1, IER3-AS1, SNORD42B, FTH1, ALDOA, PGAP6, EFNA2, FADS1, RAPGEF3, MIR4647, IER3, PNPLA2, LBR, RPL23A, CLCF1, GADD45A, FOSL1, ZNF217, IL1R1, RNU7-181P,
SERPINB6, AKIRIN2, FGFRL1, C19orf73, SCYL1, CTIF, PPFIA3, MIR7155, MIR1908, INF2, IER5L, H1-2, RAB34, MAFF, PPP4C, NOTUM, AMPD3, LIN7B, MIR4738, UNK, RPS6KC1, ASF1A, LENEP, IRF2BPL, CRACR2B,
LTC4S, SLC35B2, PHLDA2, RNU7-38P, NRM, GADD45B, H3-3B, SNORA52, TNFRSF1A, ITPKC, ABCB6, ADM, SERTAD1, LINC01816, TMEM214, ICAM5, H4C8, TBX6, MIR6821, COQ8B, MIR5194, PIDD1, TMEM140, CCDC85B, EIF4ENIF1,
RPLP2, EXOSC4, MIR6847, RN7SL391P, SFI1, RFFL, AMN1, NME4, TBK1, TUBB3, GPAA1, DRC4, RNF24, PLA2G6, TMEM18, NELFB, H3C3, INO80B-WBP1, INO80B, FRMD8, PIM3, MIR3188, TEX19, UPK2, FIBP,
ZFP36, JUND, SECTM1, DBNDD1, PCYT1A, PPP1R18, WBP1, SLC33A2, NBEAL2, ICAM4, BHLHE40-AS1, BCL9L, H2BC3, MIR612, PUSL1, ARHGDIA, GPR146, ICAM1, MOGS, MC1R, ATG9A, ANKZF1, MIR6728, CLEC19A, MRPL53,
CD151, STPG3-AS1, RN7SL353P, GPD2, RNU6-317P, BHLHE40, ACAP3, PTP4A2, MIR4653, ID1, CYB561, CCDC12, VGF, HM13, H2AC4, H3C2, LINC02288, ENTPD2, AGBL5, ZMAT2, RIPK1, SSPN, LINC02280, CSDC2, SERPINE1,
MIR365A, STPG3, LINC01629, LINC00544, NES, CRELD1, MIR4530, FGD6, RECQL4, VEZT, LRRC14, KCNK4, CIMIP2A, PPDPF, PCBP1-AS1, AP1S1, CLIP1-AS1, TUBA4B, RN7SKP249, ZC3HAV1, TUBB4B, GPT, HRAS, YPEL3, LRRC56,
MAFK, MIR193B, AGBL5-AS1, REV1, H4C2, MRPL28, CDC42SE1, GLB1L, STK16, MIR3193, NINJ2, MIR6727, GABPB2, DECR2, MIR193BHG, CBX8, MIR339, P4HB, PROC, SERPINF2, GABARAPL1, NUP153, TNFAIP2, LINC02561, MLLT11,
PSMD11, LINC00677, DAZAP1, HTATIP2, FASTKD5, UBOX5, BHLHE41, SLC25A45, ME1, EPB41, ZGLP1, BCAT2, PRRT3-AS1, CYC1, TTC31, TLCD3B, SLC25A22, CCDC142, FLAD1, RTKN, PROCA1, NFKBIE, IQANK1, SSC4D, EMX1,
HKDC1, LASP1, PLEKHG2, CENPS-CORT, SACK1H, VPS9D1-AS1, FBXL16, RNU6-194P, ATN1, MIR4664, MAZ, IFFO1, PDXK, CENPS, PANO1, LBHD1, AKR1C1, CSTB, PMVK, PRRT2, LRRC24, UQCC3, ZNF276, GOLGA7, VPS9D1,
CALM1, KCTD20, AP4E1, TMCO1, PXT1, MIR6726, LUZP6, PLEKHF1, UCK2, CENPBD1P, CCDC106, METRN, LZTS3, CYRIB, HECTD1, U2AF2, GALK1, AP3D1, FDX2, JAGN1, LINC01775, DOT1L, PPP1R3E, LINC00963, GAMT,
RN7SL688P, IQCN, IL1A, TALDO1, MIR21, MIR4258, WDR24, LUCAT1, NUBP2, ANTKMT, IL17RE, ST6GALNAC4, MYO9B, UBXN1, HAUS8, PRRT3, CKS1B, JMJD8, RNU7-14P, CTSW, SPATA2L, SHC1, SBF2, IL17RC, ISYNA1,
MXRA8, NANOS3, EXOC7, FBXL15, SPATA2, HOMEZ, STUB1, PPIL2, SNORA57, EME2, MRPS34, CSKMT, C8orf82, C11orf98, NSUN4, PRPF8, NQO1, RNU6-882P, RAVER1, NKX2-2, MED29, LINC01303, INTS11, ULK1, CPTP,
PAF1, NTMT1, MIR181C, MIR181D, SPSB2, NKX2-2-AS1, BCL2L2, UCHL1-DT, UCHL1, OPLAH, RHBDL1, NPDC1, ZFAND5, SFXN5, BCL2L2-PABPN1, BEST1, PAGR1, HAGHL, CCDC78, PSD, CCDC57, NME3, HLA-DMA, LINC01348, RNA5SP204,
SLC2A4RG, H4C1, SLC34A3, LIME1, CCNL1, SCN5A, RN7SKP239, BRD2, AURKAIP1, PCBP1, DDIT4-AS1, CTSD, NEFH, RNU6-993P, PIP5KL1, TAS1R3, RNF157, FKBP5, H2BC10, RFPL1S, RN7SKP150, DDIT4, ZNF516, RN7SL39P, MRPL4,
SLC7A6, CEND1, RNU6-28P, RHOT2, ZNF516-DT, PDGFA, RNU6-1238P, CXCR5, MIR4783, LRFN4, SLC16A3, POLR2L, CDKN1A, RNU6-450P, MIR3190, TYMP, SCO2, RNF213, METTL21A, SLC66A3, HAPSTR1, TSPAN4, MRTFA, HSPA1A, RNU6-1138P,
LINC01768, LINC01977, LINC01962, BBC3, ZKSCAN3, H3C8, HSPA1L, H3C1, MAF1, MCHR1, RCCD1, IFT56, SNORA54, DNAJA2, SLC25A10, SRXN1, HSPA1B, HARS1, GP1BB, BAD, IRX2-DT, HSF4, RNU6-131P, GLI4, RNF224,
IRX2, PANDAR, TMEM44-AS1, SACK1C, MIR6808, SEPTIN5, RAB10, GASAL1, RAP2B, WWC3, RBM4B, IL6, ZNF581, C11orf68, NDRG4, DVL1, ZFAND2A, TMEM151B, HROB, NOL3, SLC38A2, DRAP1, LRRN4CL, VEGFA, RPS15,
ABCC2, ZNF580, HARS2, TICAM1, GAS8-AS1, JADE1, NPR2, TRADD, AGBL5-IT1, ZFTRAF1, KIFC2, ARHGAP35, SLC16A6, MIR145, ZFP36L2, FBXL8, MIR6069, RNH1, RNU5D-1, NRDC, GCLM, DST, WWC3-AS1, S1PR2, DNMT1,
CALR, ZNF503, CIMAP1B, BEND6, LINC01126, ARMC7, HEXIM1, RASSF7, RN7SL356P, REV3L, MIR4322, ZNF503-AS2, TRAF3IP2-AS1, LMNTD2, PPP1R16A, HDAC5, NFKB2, RPL23, ESYT2, FOXH1, HES3, ASXL1, MRPL12, F12, PYGO2,
INTS5, PGPEP1, RNF216-IT1, CYSRT1, MIR4645, MMP17, RNF157-AS1, CIDEC, RN7SL66P, KIF22, AIFM2, RN7SL328P, SNORA21, EFEMP2, DNTTIP2, MLLT6, GRK6, DPM2, ZSCAN31, CYB5A, BEND3, LINC00184, MVP, LRP8, DEF8,
RBM38, ENO2, GYS1, PRC1-AS1, C1orf56, SMIM19, STK40, FOXJ1, SLC7A11, ZNF175, MIR4734, LRP8-DT, MIR6515, LINC01271, RN7SL200P, GADD45G, SRRT, RUVBL2, BACH2, MAP2K1, TIPIN, SLC48A1, FARSA, SACK1C-AS1, SNORA21B,
CBX2, WDR97, RNU6-213P, MSANTD3, BCAN, LMNB2, H1-1, SLC20A2, NAT16, ARID3A, SCARNA10, EIF6, FARSA-AS1, ANGPT1, CDCP1, RN7SL862P, STC2, KIF2C, MSRB1, GATD1, SPEN, SEMA4A, ICAM3, CEP20, MIR6875,
SHARPIN, LBX2-AS1, RN7SL236P, TRIM7, HCN2, NAA80, HYAL3, ST6GALNAC6, BLOC1S4, MAN1A1, PBXIP1, TRIP6, SLC16A5, ABHD16B, CUEDC2, MIR6846, SLC25A37, MIR6786, PHF13, TUBA1B, TMEM250, RNF187, PTK6, DCST2, ICMT-DT,
RNF114, SMIM20, LBX2, DCST1, RPS8, LSM2, EMC4, TUBB2A, TKT, MIR143, CNOT4, ICMT, H2BC11, SPMAP1, CWC25, MIR4727, PLEKHG6, H2AC11, ARL16, BAIAP2L1, PGS1, ANTXR1, PFN3, ASMTL, COTL1,
PMAIP1, RNU4-90P, MIR6787, PLEKHH3, TPD52L2, SNORD55, PLA2G15, HGS, SOCS3, SLBP, RNU6-920P, MIR3909, FBRS, PABPN1, MIR5695, RBFOX2, RAI1, FMC1-LUC7L2, MIR152, SYCE2, LMOD1, RAPGEF1, TRIM41, SNORD46, RNF208,
HGD, DYNLT2B, MAP1LC3B2, MIR4638, TM4SF19-AS1, MIR210, PDE4A, PKM, MIR210HG, BACC1, KEAP1, MAP3K8, KLHL21, CNTNAP1, ERMP1, TRIM47, TXN, RNU6-1101P, UFSP1, OST4, SLC29A1, PCGF1, SNORA79, ABI3, SEL1L3,
MIR4674, COPZ2, PTPRN, D2HGDH, TMEM91, NALT1, WDR90, COX20, GNGT2, NDUFAF4, RNA5SP146, KLF6, LUC7L2, HIBADH, MARCHF6, NOTCH1, SLC5A11, ZNF77, MIR4726, PSMC5, GANAB, RN7SL502P, FBXL19, WDR6, LINC00608,
SNORD38A, MIR153-1, RCE1, MINCR, FBXL19-AS1, IFRD2, IFRD1, SNHG32, TIMM17A, NOP2, ZBTB48, EMILIN1, LSM14B, ACHE, POLD4, ITFG1, METTL27, CCR10, IKBKG, PIR, RNU6-560P, ZNF555, PRR7-AS1, RNASEK-C17orf49, TUSC2,
HYAL2, RN7SL265P, ACAP2, PRR7, ST6GALNAC1, RNASEK, DYNLRB2, NAB2, FBXO30, C6orf141, LINC02212, ALOX12-AS1, PANTR1, MIR425, CLDN3, ARMC5, ZER1, NDUFAF3, SPSB3, LDLR, BICDL3P, TGFB1, LINC01484, ELF2, IGF2BP2,
MIR191, FMC1, TYSND1, CISD3, LINC02875, RN7SL63P, WEE1, SNHG4, RNA5SP449, FTSJ3, CCDC137, CORO6, PRELID3A, OXLD1, TCF3, C1S, ISG15, SNORD48, KLRD1, TBX2-AS1, MIR146B, CDC37, GUK1, EID3, LINC01909,
ABHD11, ABCC5-AS1, PPP1R15A, RNU6-942P, DHRS13, PDE6G, RAD23A, TRAP1, HES4, MAVS, TMEM245, MIR1181, NPLOC4, TSPAN10, TLE3, RNU6-634P, MIR195, KISS1R, AKR1C3, KHK, NEMP1, PHKB, APC2, MIR4505, TSPOAP1,
RNU6-626P, ZNF692, LIVAR, FAH, MIR497, PAQR4, ZNF316, RNA5SP440, BTG2, ZNF837, NAIF1, SLC25A25, BTG2-DT, HYAL1, LINC00880, RNU7-129P, TLX2, CXCL3, YTHDF2, RNU6-103P, LINC01270, TSPOAP1-AS1, MAP2K2, EWSR1, POU3F3,
MAN1A2, VCP, RN7SL105P, MIR6741, SPHK1, PRR14, KXD1, IGFALS, RHBDD3, MIR6073, RN7SL311P, DALRD3, WDR74, RNU2-2, USP14, MIR142, B3GNT9, IDE, PKMYT1, KREMEN2, DHDH, IER2, RN7SKP241, STX10, LRP11,
TRIM56, RPL3L, MIR4470, DUSP4, CEP85, HEXIM2, FEV, THAP7-AS1, ARMC12, LTO1, CD99, SNAPC2, ESRP2, HFE, ASPH, TLR1, TLR6, RNU5F-1, SNORA74D, TXNDC2, ANKRD23, DCUN1D2, THAP7, ANKRD39, SLC9D1,
IGF2R, BEST4, KCNH4, DIAPH1, TMEM37, CD7, RASSF1-AS1, CIMIP5, KATNAL1, WBP2, RPS5, NDUFB10, MIR4754, ZNF554, STX1A, SPMIP3, DUSP14, RNA5SP245, TREX1, CORO7-PAM16, EPHX1, RN7SL668P, MIR497HG, NEDD4L, RNU6-227P,
NR2F6, AGRN, MISO1, ETV5, GPR137, EEF1A2, COMMD7, CENPT, PPP1R15B, PSMB2, SMG7, SMG7-AS1, DNAJC2, LEFTY1, SMCR2, UTS2R, NUTF2, MIR6855, LINC01124, CHSY1, RNU6-491P, CDK5R2, FOXO3, VDAC2, PDCD6IP,
COL14A1, TBC1D13, PYCR2, HDIP1, FOSL2, H4C9, SNORD22, PRSS8, SNORD30, RN7SL153P, FAM114A1, MIR574, SNORD28, PRX, MYMX, ODF1, SNORD27, SNORD52, PSMC2, LINC00243, FANCG, SNORD26, SLC67A1-AS, MIR671, SNORD25,
LINC00656, CTXN1, RESP18, SP5, TNFSF9, SNHG1, LRRC23, LTA, SLC3A2, TBC1D10C, LNX1-AS1, ANO6, LZTS2, PTPRH, HMG20B, TDRD7, SNORA10, KIAA0513, ZNF839, DDX19A, RTN4RL2, TM4SF1-AS1, RN7SL598P, WTAP, TM4SF1,
MIR6868, TMEM221, SNORA64, BCL6B, CLDN4, UBFD1, R3HDM4, MFSD12, SCRT1, DNAJB2, PLEKHA4, AKR1C2, MRPL57, BMP6, RNU11, SKA3, SERPINB9P1, CAPNS1, JPT2, CORO7, DNAJA3, EARS2, KLF2, PIP4K2B, G6PD,
OR2V2, ATP6V1G2, DAGLA, TGFBR3L, LINGO3, EDC4, TUBA4A, CEBPA, IMPA2, GPAT4, PRPSAP1, ZFP36L1, ASPSCR1, GDPD3, CRYBA2, CHMP2A, RNU4ATAC18P, HDAC3, RELL2, GNPTG, TSR3, RNU7-103P, CDK6, ZNF335, PRKCG,
RPS2, SNORA74A, TMEM86B, DUSP2, PRDX1, SATB2, CEBPA-DT, MPG, SNHG9, PLK3, SPATA41, ZNF696, SNRNP70, COQ4, SNORA78, RRP1, SCAF1, MIR589, MIR6883, TMEM184A, LTBR, OCEL1, PATJ, HCRT, LINC01714,
ZNF771, MIR6804, TRUB2, CDK5, MAMSTR, NAA25, MRFAP1L1, ANXA1, MIR6807, SMPD5, RN7SL284P, RASSF1, RN7SL513P, THAP11, ENO3, ADAMTS14, CUEDC1, TRIM24, FN3KRP, UBA52, ZMYND10-AS1, SLC4A2, TRIM28, RNU6-880P, PFN1,
MIR6813, TCTA, S100A10, RHBDF1, NFKBIL1, C20orf181, ABCC3, NDUFAF7, HS6ST1, RHOA, SLC35G5, RNU6-481P, CEBPZ, RN7SL525P, CLN8, ATP6V1G2-DDX39B, DYNLT4, NXNL1, SHISA4, MACC1, FAM120AOS, VSIG10L, BSG, STK32C, GJC2,
RN7SKP151, RNA5SP443, PLCD3, MIR4736, MAP3K14, RNF151, MAP3K2, ZNF784, TBC1D14, TNF, DYNC1H1, ZNF843, BAIAP3, LRRC27, SNORD95, FOXC1, RN7SL219P, SEPTIN1, TMEM129, UBE2M, SCRN2, IQGAP2, LSM4, RNF225, MZF1-AS1,
PLEKHO2, GTF2A1, MRPL40, TACC3, ATP5F1E, SLC35G2, IFITM10, RRAS, CHPF2, RGS19, MICU1, UBE2I, MIR6802, CCDC9, POLR2E, SNORD96A, BTBD19, RPS6KA4, HCG20, OPRL1, TCP11L2, NPW, ZNF598, RACK1, HIVEP1,
MESP2, SIX5, GREP1, CLIP1, ZIC2, MMP24OS, AP5S1, HDDC3, TNFRSF8, MYO1C, FASN, SLC12A9-AS1, RN7SL371P, EFNA3, LSM10, RPAP3, MRPL10, OSBPL7, LRRC46, ACBD4, APOA5, RNA5SP473, APOO, CAPRIN1, NHERF2,
CXorf58, ATP6V0C, LINC00824, SLC25A11, BTBD7, SH2D6, SLC43A2, MIR6803, ZNF497, MCRIP2, UNC79, ADAMTS17, SLC6A6, USP3-AS1, RNU6-1161P, SEMA3B-AS1, LRRC8B, SEMA3B, PRDM1, FLOT2, RNU6ATAC27P, TXNL4A, RNF167, EML3, FOXCUT,
ABCC5, MIR4284, RNU2-62P, GPR132, LSMEM2, FHOD1, CAPG, MIR5584, LINC02028, ASTL, SLC22A23, LINC01942, PER1, RNU6-454P, CLBA1, METTL26, PPP6R1, ZNF3, LZTR1, FUT7, ZFAND2B, LINC02560, ALOX12, RBFA, OLMALINC,
LINC02166, GALE, EIF1, VARS1, NDUFS7, MPND, REPIN1, CCDC163, MMACHC, RAB40B, CUL9, MIR6872, SH3BP5, LINC00886, TM7SF2, ROM1, ASIC3, PUS1, SRPK2, LINC02186, HES7, ALDH5A1, SMAD3, ZNF584, TNFSF14,
ITGAE, DM1-AS, STAP2, RNU1-7P, REX1BD, LHX1-DT, SOS1-IT1, SMARCD2, COL16A1, TULP2, LMBR1, LHX1, SLC71A1, ZNF821, CTF1, GPLD1, DHRS12, TM4SF19, SLC1A5, ACYP2, PSME4, ZBTB45, TM4SF19-DYNLT2B, FAM3A, DMPK,
RNA5SP478, NADK2, LINC00173
